GO term: regulation of mRNA splicing, via spliceosome
Species: Canis lupus familiaris
Database: Gene Ontology annotations
Description: Any process that modulates the frequency, rate or extent of mRNA splicing via a spliceosomal mechanism.
Identifier: GO:0048024
Synonyms: regulation of nuclear mRNA splicing, via spliceosome
Parent terms: is a regulation of RNA splicing; is a regulation of mRNA processing
Regulates: regulates mRNA splicing, via spliceosome
Child terms with annotated genes: regulation of alternative mRNA splicing, via spliceosome (48); negative regulation of mRNA splicing, via spliceosome (10); positive regulation of mRNA splicing, via spliceosome (8)
Aspect: biological process
Evidence codes: IBA biological aspect of ancestor; IEA electronic annotation; ISS sequence or structural similarity

Genes annotated directly (6):
- A0A8I3NY26: involved in, IBA
- CDK11 (cyclin dependent kinase 11): involved in, IBA
- QKI (QKI, KH domain containing RNA binding): involved in, IBA; IEA; ISS
- RBM23 (RNA binding motif protein 23): involved in, IBA; IEA
- SON (SON DNA and RNA binding protein): involved in, IBA; IEA
- SRRM1 (serine and arginine repetitive matrix 1): involved in, IBA; IEA

Genes annotated directly: involved in, IEA (16):
- CCNL1 (cyclin L1)
- CCNL2 (cyclin L2)
- JMJD6 (jumonji domain containing 6, arginine demethylase and lysine hydroxylase)
- KHDRBS1 (KH RNA binding domain containing, signal transduction associated 1)
- KHDRBS2 (KH RNA binding domain containing, signal transduction associated 2)
- KHDRBS3 (KH RNA binding domain containing, signal transduction associated 3)
- LARP7 (La ribonucleoprotein 7, transcriptional regulator)
- METTL16 (methyltransferase 16, RNA N6-adenosine)
- RBM20 (RNA binding motif protein 20)
- RBM39 (RNA binding motif protein 39)
- SAP30BP (SAP30 binding protein)
- SF1 (splicing factor 1)
- SRSF10 (serine and arginine rich splicing factor 10)
- SRSF3 (serine and arginine rich splicing factor 3)
- TIA1 (TIA1 cytotoxic granule associated RNA binding protein)
- YTHDC1 (YTH N6-methyladenosine RNA binding protein C1)

Further genes annotated to more specific terms (52):
- DDX17 (DEAD-box helicase 17)
- SRSF9 (serine and arginine rich splicing factor 9)
- NUP98 (nucleoporin 98 and 96 precursor)
- A0A8I3Q3B3
- CELF4 (CUGBP Elav-like family member 4)
- SRSF6 (serine and arginine rich splicing factor 6)
- HNRNPL (heterogeneous nuclear ribonucleoprotein L)
- NOVA2 (NOVA alternative splicing regulator 2)
- DAZAP1 (DAZ associated protein 1)
- U2AF2 (U2 small nuclear RNA auxiliary factor 2)
- SRRM4 (serine/arginine repetitive matrix 4)
- CELF3 (CUGBP Elav-like family member 3)
- CELF1 (CUGBP Elav-like family member 1)
- PRDX6 (peroxiredoxin 6)
- RPS6KB1 (ribosomal protein S6 kinase B1)
- RBM25 (RNA binding motif protein 25)
- PTBP1 (polypyrimidine tract binding protein 1)
- RBM14 (RNA binding motif protein 14)
- THRAP3 (thyroid hormone receptor associated protein 3)
- CELF5 (CUGBP Elav-like family member 5)
- NCBP1 (nuclear cap binding protein subunit 1)
- WTAP (WT1 associated protein)
- RBM15B (RNA binding motif protein 15B)
- RBM11 (RNA binding motif protein 11)
- RBM7 (RNA binding motif protein 7)
- NSRP1 (nuclear speckle splicing regulatory protein 1)
- RBM4B (RNA binding motif protein 4B)
- SF3A1 (splicing factor 3a subunit 1)
- SRSF7 (serine and arginine rich splicing factor 7)
- DDX5 (DEAD-box helicase 5)
- PUF60 (poly(U) binding splicing factor 60)
- LOC607384 (pre-mRNA-splicing regulator WTAP-like)
- SF3B4 (splicing factor 3b subunit 4)
- TIAL1 (TIA1 cytotoxic granule associated RNA binding protein like 1)
- SRSF4 (serine and arginine rich splicing factor 4)
- SMNDC1 (survival motor neuron domain containing 1)
- SRSF5 (serine and arginine rich splicing factor 5)
- CELF6 (CUGBP Elav-like family member 6)
- RBM5 (RNA binding motif protein 5)
- RBFOX2 (RNA binding fox-1 homolog 2)
- RBM24 (RNA binding motif protein 24)
- RBM8A (RNA binding motif protein 8A)
- A0A8I3Q5U1
- NOVA1 (NOVA alternative splicing regulator 1)
- THUMPD2 (THUMP domain containing 2)
- ZBTB7A (zinc finger and BTB domain containing 7A)
- RBFOX1 (RNA binding fox-1 homolog 1)
- A0A8I3Q4U9
- C1QBP (complement C1q binding protein)
- PCBP4 (poly(rC) binding protein 4)
- RBFOX3 (RNA binding fox-1 homolog 3)
- RBM15 (RNA binding motif protein 15)
